# Endothelial cells, Left ventricle

Organism: Mus musculus
Source: singleCellBase
Tissue: Left ventricle

Markers, PMID 31399586 (2):
Pecam1, Aplnr

Papers: WWP2 regulates pathological cardiac fibrosis by modulating SMAD2 signaling
